Organism: Homo sapiens
Source: miRecords validated targets

Validated targets (1):
- MTA1 (metastasis associated 1): PMID 19584269

microRNA: hsa-miR-661
